Gene set: MP:0005179 decreased circulating cholesterol level
Species: Mus musculus
Database: Enrichr library MGI Mammalian Phenotype 2017
Set type: genes associated with a phenotype

Genes (173):
Abca7 Abcb4 Abcg5 Abcg8 Acsl5 Actb Adgrf5 Adipor2 Aebp1 Ahcyl1 Akap9 Aldh2 Angptl3 Angptl4 Apoa1 Apoa2 Apoa4 Apob Apoe Por Bag3 Baz1b Bhmt Cat Ccdc92
Ccny Ces1g Copg1 Crhr2 Cxcl14 Cygb Cyp27b1 Cyp8b1 Dbn1 Dhcr24 Dhrs2 Dhx40 Dio1 Dll1 Dusp1 Dync1i2 Eif4e3 Elk4 Elmod1 Elovl6 Enam Enc1 Esco1 Fabp2 Fabp6
Fam234b Far2 Fgl1 Fhl1 Fmo5 Foxo1 Foxo6 Frrs1l G6pc3 Gatm Gc Ghr Ghrhr Gnas Gpam Gpat3 Gpld1 Gusb Hells Hif1an Hnf4a Hpn Htr2c Ide Il10
Inppl1 Itch Jak1 Kcnj3 Kiss1r Kit Klb Kpna1 Lcat Ldlr Ltbp1 Mark2 Mbtps1 Mia2 Mir122 Mlxipl Mogat2 Mstn Mta3 Mttp Mysm1 Nab2 Ncoa1 Ncoa3 Ndst3
Notch3 Nr0b2 Nr2c2 Nr5a2 Nrxn1 Nsun2 Optn P2ry13 Pabpc4 Parvb Pbx3 Pcsk9 Pde10a Pemt Pex2 Pex3 Phyh Pigh Pik3cb Pitpnm1 Pitx3 Pla2g12b Pnlip Pon2 Ppard
Pparg Ppargc1a Ppargc1b Prkab1 Prkar2b Rapgef3 Rhbdl1 Rnf10 Rora Samd4 Scube3 Sec14l2 Sec16b Sec24a Serpine1 Sertad2 Setbp1 Setd1a Setd6 Sgo1 Sh3pxd2a Sik3 Slc16a2 Slc27a5 Slc51a
Slitrk1 Slurp1 Snx5 Soat2 Sorbs2 Sptbn1 Srebf1 Stard10 Stard4 Tcf19 Tfap4 THUMPD3-AS1 Tmprss15 Trmt10a Ttc28 Tuft1 Ube3b Umod Ush1c Wdtc1 Wwox Xbp1 ZNF175
